mRNA enriched in E16
Homo sapiens, Enrichr library Enrichr Users Contributed Lists 2020

Set type: gene lists contributed by users
Resource: https://maayanlab.cloud/Enrichr

Genes (711):
AAAS, ABCB10, ABCG2, ABRACL, ACIN1, ACOT9, ACTG1, ADAM10, ADD1, ADD3, ADPGK, AFF1, AFG2A, AFP, AGFG1, AGPAT1, AGPS, AIMP2, AKAP7, ALAD, ALAS2, ALYREF, AMD1, AMPD2, ANAPC5,
ANKRD13A, ANP32B, ANXA1, ANXA2, ANXA2P2, AP2A1, APEH, APOC2, ARHGAP21, ARHGAP23, ARHGAP45, ARHGDIB, ARID2, ARL2BP, ART4, ASAP1, ASF1A, ATAD2B, ATF1, ATG4A, ATXN2L, AZIN1, BAZ1A, BAZ1B, BAZ2A,
BCAS2, BCKDK, BCL2L1, BCOR, BEX4, BIN2, BLVRB, BMP2K, BNIP3L, BPGM, BRD4, BRD8, BRMS1L, BSDC1, BTAF1, BTG2, BUB3, BYSL, BZW2, CABIN1, CACTIN, CALM3, CAMSAP2, CAPN1, CASP8AP2,
CBX3, CBX5, CCNA2, CCNB2, CCNDBP1, CCNF, CCNK, CD44, CD47, CD79B, CDC20, CDC23, CDC27, CDC42EP3, CDK2, CDK8, CDKN1C, CDKN2C, CDYL, CENPQ, CEP135, CEP57, CEP76, CEP95, CHD7,
CHERP, CHSY1, CIC, CKAP2L, CKAP5, CKS2, CLCN3, CLIC1, CLK3, CLP1, CMAS, CNN2, CNOT6, COL1A1, COTL1, CPEB4, CPOX, CPSF2, CSRP1, CSTF2, CTBP1, CTCF, CTDSPL2, CUL7, CYBA,
CYTH3, DCAF12, DCK, DDIT3, DDX21, DDX27, DEK, DENND4A, DGCR8, DHRS11, DHX9, DIS3, DKC1, DNA2, DNAJB1, DNAJC8, DNAJC9, DNMT1, DNTTIP1, DNTTIP2, DROSHA, DTYMK, DUT, DYNLL1, DYNLT1,
DYRK1A, E2F4, EEF1E1, EFTUD2, EID1, EIF2AK1, EIF3B, EIF4E, EIF5B, EP300, EP400, EPB41, EPS15L1, ERH, ERI1, EWSR1, EXOSC2, EZR, FABP5, FABP5P3, FAM216A, FAM220A, FAM220BP, FANCL, FBL,
FBXO7, FCHO2, FECH, FEM1B, FERMT3, FLI1, FLNA, FMR1, FN3K, FN3KRP, FNBP4, FOXK2, FOXO3, FRYL, FUNDC2, FZD5, G2E3, G3BP1, GABPB2, GALNT1, GAPVD1, GATAD2A, GEMIN5, GGTA1, GID8,
GINS1, GINS4, GLRX5, GMNN, GNL3, GOLPH3L, GOLT1B, GPC3, GPS2, GPSM2, GRB10, GRINA, GRK6, GSN, GSTM1, GSTM5, GTF2E2, GTF2F1, GTPBP1, GTPBP2, GYPC, HAT1, HAUS1, HCFC1, HDAC1,
HEATR1, HECTD4, HERC1, HIPK1, HIPK2, HMBS, HMGA1, HMGB3, HMOX1, HNRNPA1, HNRNPA1L2, HNRNPA1L3, HNRNPA2B1, HNRNPDL, HNRNPH1, HNRNPM, HNRNPR, HNRNPUL2, HSCB, HSP90AA1, HSP90AA4P, HSPA14, HTRA2, IFRD2, IFT140,
IGF2R, IGSF6, ILF2, ILF3, IMPDH2, INPP5D, INTS10, IPO5, ISCA1, ITGB2, ITPRIPL1, ITSN1, JAK2, JOSD2, KCTD12, KCTD20, KDM7A, KHDRBS1, KHSRP, KIF11, KIF20A, KLF3, KLHL7, KMT5A, KPNA2,
KRI1, LAPTM5, LARP7, LBR, LCN2, LDB1, LGALS1, LGALS3, LIMS1, LIN54, LMNA, LMO2, LRRC47, LSM14A, LSM3, LUC7L3, LYAR, MAD2L1BP, MAFK, MAGED2, MAK16, MAP3K1, MAP4K5, MAPK1IP1L, MAPRE1,
MARCKS, MARCO, MBNL1, MCM3, MCM4, MCM5, MCM6, MCM7, MCRS1, MDC1, ME2, MED12, MED18, MED7, MEST, METAP2, MFF, MFGE8, MGST3, MIER1, MIER3, MIIP, MINDY2, MIS18A, MKI67,
MKRN1, MKRN4P, MOB3A, MPHOSPH10, MPP1, MPPE1, MSH2, MSH6, MSN, MTA2, MTF2, MTMR3, MYBBP1A, MYL9, MYO9A, MZT1, NAA40, NAA50, NANP, NAP1L1, NARF, NASP, NATD1, NCAPD2, NCAPD3,
NCAPH2, NCBP1, NCK2, NCKAP1L, NDE1, NDRG1, NOC2L, NOL9, NOLC1, NOP2, NOP56, NOP58, NPAT, NPM1, NRAS, NSMAF, NT5DC2, NUCLEOLIN, NUP133, NUP153, NUP155, NUP205, NUP210, NUP214, NUP37,
NUP50, NUP62, NUP85, NUP93, NUP98, NXPE2, NXT1, ODC1, ORC2, ORC5, ORC6, OTUD5, OXCT1, PABPC1, PABPC3, PABPC4, PAFAH1B2, PAXBP1, PBDC1, PBRM1, PBX2, PCNA, PCNT, PDPK1, PDPK2P,
PEG3, PELP1, PF4, PF4V1, PFKL, PFN1, PHF10, PHIP, PICALM, PIGQ, PIM1, PIP4K2C, PITRM1, PKM, PKN2, PLAC8, PLD3, PLEKHF2, PNN, PNPO, PODXL, POLA2, POLD3, POLE3, POLH,
POLR2A, POLR2D, PPAN, PPAN-P2RY11, PPAT, PPIL1, PPIL4, PPM1D, PPM1G, PPM1L, PPOX, PPP1CB, PPP1R12A, PPP1R14B, PPP1R15A, PPP1R9B, PPP2R1B, PPP3CB, PRDX2, PRIM1, PRKAA1, PRKAB1, PRKDC, PRMT5, PRPF31,
PRRC2A, PRRC2C, PSIP1, PSME3, PSPC1, PTMA, PTPA, PUM2, PYCR2, PYGB, RAB35, RAB3IL1, RAC2, RAD21, RAD23A, RAD50, RAE1, RALY, RAN, RANBP1, RANBP10, RANBP2, RB1, RBBP4, RBBP7,
RBBP8, RBM14, RBM14-RBM4, RBM15, RBM27, RBM3, RBM43, RBMX, RCC2, REEP5, REV1, RFC3, RFC4, RFESD, RFWD3, RHOG, RIF1, RLF, RLIM, RNF10, RNF123, RNF145, RNF19A, RNMT, RNPS1,
RPA3, RPF2, RPL21, RPLP0, RPLP0P6, RPS12, RPS16, RPS19, RPS23, RPS6KA1, RRM1, RRM2, RRP9, RUVBL2, S100A9, SAE1, SAMD1, SAP30, SCOC, SDAD1, SDCBP, SDE2, SELENOH, SENP2, SERINC3,
SERPINA6, SERTAD2, SERTAD3, SET, SETSIP, SF3A1, SF3B3, SFPQ, SH3BGRL3, SH3YL1, SIK2, SIPA1, SIRT1, SLBP, SLC20A1, SLC25A37, SLC25A38, SLC25A4, SLC25A51, SLC25A52, SLC2A1, SLC35A4, SLC43A1, SLC43A3, SLC48A1,
SLC6A9, SLC8A1, SMAP1, SMARCA5, SMARCC1, SMC3, SMC4, SMC6, SMCHD1, SMG5, SMN1, SMN2, SMPD4, SNRNP40, SNRPD1, SNRPF, SNRPG, SNRPGP15, SNX1, SNX15, SNX5, SOX6, SP3, SPACDR, SPC25,
SPPL2B, SRGN, SRM, SRRM1, SRRM2, SRRT, SRSF1, SRSF10, SRSF2, SRSF3, SRSF7, SSBP3, SSRP1, SSX2IP, STEAP3, STK17B, STK24, STMN1, STOM, STRADB, STX2, SUCO, SUZ12, SVBP, SYNCRIP,
TAB1, TAB3, TAF5, TAGLN2, TBC1D10B, TCEAL9, TCERG1, TCF3, TCOF1, TEX10, TEX30, TFDP1, TFDP2, TFDP3, TFRC, TGS1, THOP1, TIPIN, TK1, TLE4, TLK1, TLN1, TMEM131, TMEM131L, TMEM209,
TMEM9, TMPO, TMSB10, TMSB4X, TNFAIP2, TNFRSF21, TNRC6B, TOM1L1, TOP1, TOP2A, TOPBP1, TPM2, TRA2A, TRA2B, TRAK2, TRAPPC10, TRIM27, TRIM37, TRIM56, TRMO, TRMT2A, TTC14, TTLL12, TUBA1A, TUBA1B,
TUBA1C, TUBB4B, TUBB6, TUBGCP3, TUSC3, TXNRD2, TYMS, UBA2, UBA7, UBAC1, UBAP2, UBE2E3, UBE2L6, UBE2O, UBE2S, UBN2, UBTF, UCHL5, UCK2, UCP2, URB2, UROD, UROS, USP1, USP14,
USP15, USP25, USP32, USP37, USP39, USP45, USP6, USP7, UTP15, VAMP3, VASP, VBP1, VCAM1, VCF1, VIM, VSIR, WBP11, WDR26, WDR43, WDR55, WDR75, WNK1, WRN, XPO1, XPO4,
XPO7, XRCC1, YBX3, YOD1, YWHAH, ZBED4, ZBTB7A, ZC3H13, ZC3H4, ZCCHC8, ZFPM1
